Relations of Homo sapiens OSBPL6 in MSigDB transcription factor motif sets, through Pathway Commons

OSBPL6 has its expression controlled by ATF2; CEBPA; FOXA2; GTF2A1; GTF2A2; HLF; LEF1; NFIL3; POU2F1; STAT5A; ZEB1.